ORAOV1
Homo sapiens, miEAA, NPInter mature

microRNAs (18):
- hsa-miR-136-3p
- hsa-miR-139-3p
- hsa-miR-151a-3p
- hsa-miR-151b
- hsa-miR-185-3p
- hsa-miR-200b-5p
- hsa-miR-200c-3p
- hsa-miR-202-3p
- hsa-miR-205-5p
- hsa-miR-208a-3p
- hsa-miR-218-1-3p
- hsa-miR-296-3p
- hsa-miR-335-3p
- hsa-miR-339-5p
- hsa-miR-4251
- hsa-miR-613
- hsa-miR-641
- hsa-miR-6835-3p
